insulin processing
Bos taurus, Gene Ontology annotations

The formation of mature insulin by proteolysis of the precursor preproinsulin. The signal sequence is first cleaved from preproinsulin to form proinsulin; proinsulin is then cleaved to release the C peptide, leaving the A and B chains of mature insulin linked by disulfide bridges.

Identifier: GO:0030070
Parent terms: is a peptide hormone processing; is a insulin metabolic process
Aspect: biological process
Evidence codes: IEA electronic annotation; ISS sequence or structural similarity

Genes annotated directly (4):
- P4HB (prolyl 4-hydroxylase subunit beta): involved in, IEA
- PCSK1 (proprotein convertase subtilisin/kexin type 1): involved in, IEA
- SLC30A8 (solute carrier family 30 member 8): involved in, IEA
- YIPF5 (Yip1 domain family member 5): involved in, ISS; IEA
